Relations of Homo sapiens GEMIN6 in curated interaction databases, through Pathway Commons

GEMIN6 interacts with ACOT11 (IntAct/BioGRID) [PMID 32296183]; ACTR1B (BioGRID) [PMID 23221635]; AKAP9 (BioGRID) [PMID 23221635]; ARAF (BioGRID) [PMID 29777862]; ATF1 (BioGRID) [PMID 29884807, 35271311]; AVP (IntAct/BioGRID) [PMID 28514442]; BCR (IntAct/BioGRID) [PMID 32707033]; CD40 (BioGRID) [PMID 33961781]; CDC5L (IntAct/BioGRID) [PMID 20467437]; CHTOP (BioGRID) [PMID 33961781]; COMTD1 (BioGRID) [PMID 33961781]; CUL3 (BioGRID) [PMID 35563538]; DDIT4L (IntAct/BioGRID) [PMID 32296183]; DDX20 (IntAct/BioGRID/HPRD) [PMID 11748230, 12065586, 24981860, 28514442, 29395067, 33961781]; EGFR (BioGRID) [PMID 23956138]; EGLN3 (BioGRID) [PMID 26972000]; ELAVL1 (BioGRID) [PMID 19322201]; ESR2 (BioGRID) [PMID 29509190]; F2RL1 (BioGRID) [PMID 26186194]; FGF14 (BioGRID) [PMID 33961781]; FICD (BIND) [PMID 15939020]; FUS (BioGRID) [PMID 29884807, 35271311]; GEMIN2 (IntAct/BioGRID/HPRD) [PMID 11748230, 12065586, 23221635, 24981860, 28514442, 33961781]; GEMIN4 (IntAct/BioGRID/HPRD) [PMID 11748230, 12065586, 24981860, 28514442, 33961781]; GEMIN5 (IntAct/BioGRID/HPRD) [PMID 12065586, 23221635, 26496610].
GEMIN6 interacts with GEMIN7 (IntAct/DIP/BioGRID) [PMID 12065586, 15939020, 16189514, 21516116, 24981860, 25416956 and 4 more]; GEMIN8 (IntAct/BioGRID) [PMID 24981860, 28514442, 33961781]; GPR45 (BioGRID) [PMID 33961781]; GPSM2 (IntAct/BioGRID) [PMID 26496610]; HAX1 (BioGRID) [PMID 32877691]; JAK3 (IntAct/BioGRID) [PMID 26496610]; KRTAP19-7 (BioGRID) [PMID 33961781]; LSM1 (BioGRID) [PMID 29395067]; LSM2 (BioGRID) [PMID 29395067]; LSM4 (BioGRID) [PMID 29395067]; LSM7 (BioGRID) [PMID 33961781]; MEN1 (BioGRID) [PMID 35850772]; MMS19 (BioGRID) [PMID 22678362]; MYO6 (BioGRID) [PMID 24981860]; NCKIPSD (IntAct/BioGRID) [PMID 28514442, 33961781, 35016035]; NUFIP1 (BioGRID) [PMID 26275778]; P2RY12 (IntAct/BioGRID) [PMID 26186194, 28514442]; P2RY6 (IntAct/BioGRID) [PMID 30833792]; P4HA1 (BioGRID) [PMID 33961781]; PARP2 (BioGRID) [PMID 23221635]; PFN2 (BioGRID) [PMID 24981860]; PLCD3 (BioGRID) [PMID 33961781]; PLEKHA4 (BioGRID) [PMID 31091453]; RAB17 (IntAct/BioGRID) [PMID 26186194, 28514442]; RASL11B (IntAct/BioGRID) [PMID 32296183].
GEMIN6 interacts with RN7SL1 (BioGRID) [PMID 23221635]; RNU1-1 (BioGRID) [PMID 23221635]; RNU2-1 (BioGRID) [PMID 23221635]; SIGLECL1 (IntAct/BioGRID) [PMID 28514442]; SLX1A (IntAct/BioGRID) [PMID 19596235]; SLX1B (IntAct/BioGRID) [PMID 19596235]; SMN1 (IntAct/BioGRID/HPRD) [PMID 11748230, 12065586, 19928837, 24981860, 26186194, 28514442 and 2 more]; SMN2 (IntAct/BioGRID/HPRD) [PMID 11748230, 12065586, 19928837, 24981860, 26186194, 28514442 and 2 more]; SNRNP70 (IntAct/BioGRID) [PMID 24981860, 28514442, 29802200, 33961781]; SNRPA (BioGRID) [PMID 35271311]; SNRPB (BIND/IntAct/DIP/BioGRID) [PMID 11748230, 15939020, 33961781, 35271311]; SNRPC (BioGRID) [PMID 35271311]; SNRPD1 (IntAct/DIP) [PMID 15939020]; SNRPD2 (BIND/IntAct/DIP/BioGRID) [PMID 11748230, 15939020, 24981860, 35271311]; SNRPD3 (BIND/IntAct/DIP) [PMID 11748230, 15939020]; SNRPE (BIND/IntAct/DIP/BioGRID) [PMID 11748230, 15939020, 24981860, 28514442, 33961781]; SNRPF (BIND/IntAct/DIP/BioGRID) [PMID 15939020, 24981860, 28514442, 33961781, 35271311]; SNRPG (BIND/IntAct/DIP/BioGRID) [PMID 15939020, 28514442, 33961781]; SNRPGP15 (IntAct) [PMID 28514442]; SNRPN (BioGRID) [PMID 33961781]; STRAP (IntAct/BioGRID/HPRD) [PMID 15848170, 24981860, 26496610, 28514442, 29395067, 33961781]; TBC1D2 (BioGRID) [PMID 33961781]; TMEM44 (BioGRID) [PMID 33961781]; TOX4 (IntAct/BioGRID) [PMID 25416956]; UNC93B1 (IntAct/BioGRID) [PMID 30833792].
GEMIN6 interacts with VRK3 (IntAct/BioGRID) [PMID 32707033].
GEMIN6 is in a complex with DDX20 (IntAct/CORUM) [PMID 11748230, 12065586, 12067652, 14681455, 15120993, 15494309 and 2 more]; GEMIN2 (IntAct/CORUM) [PMID 11748230, 12065586, 12067652, 14681455, 15120993, 15494309 and 2 more]; GEMIN4 (IntAct/CORUM) [PMID 11748230, 12065586, 12067652, 14681455, 15120993, 15494309 and 2 more]; GEMIN5 (IntAct/CORUM) [PMID 11748230, 12065586, 12067652, 14681455, 15120993, 15494309 and 2 more]; GEMIN7 (IntAct/CORUM) [PMID 11748230, 12065586, 12067652, 14681455, 15120993, 15494309 and 3 more]; GEMIN8 (IntAct/CORUM) [PMID 12067652, 14681455, 15120993, 17178713, 32485878]; SMN1 (IntAct/CORUM) [PMID 12065586, 12067652, 14681455, 15120993, 15494309, 17178713 and 1 more]; SMN2 (IntAct/CORUM) [PMID 12065586, 12067652, 14681455, 15120993, 15494309, 17178713 and 1 more]; SNRPA (CORUM) [PMID 11748230, 15494309]; SNRPB (CORUM) [PMID 11748230, 15494309, 17178713]; SNRPD1 (CORUM) [PMID 11748230, 17178713]; SNRPD2 (CORUM) [PMID 11748230, 17178713]; SNRPD3 (CORUM) [PMID 11748230, 17178713]; SNRPE (CORUM) [PMID 11748230, 17178713]; SNRPF (CORUM) [PMID 11748230, 17178713]; SNRPG (CORUM) [PMID 11748230, 17178713]; SNRPN (CORUM) [PMID 11748230]; STRAP (IntAct/CORUM) [PMID 12067652, 14681455, 15120993, 15494309, 17178713, 17640873 and 1 more].